Organism: Bos taurus
Source: Gene Ontology annotations
Aspect: molecular function
Evidence codes: IBA biological aspect of ancestor; IEA electronic annotation; ISS sequence or structural similarity

Genes annotated directly (6):
- CPSF3 (cleavage and polyadenylation specific factor 3): enables, IEA; ISS; IBA
- DCP2 (decapping mRNA 2): enables, IEA
- PLD3 (phospholipase D family member 3): enables, ISS; IEA
- PLD4 (phospholipase D family member 4): enables, IEA
- XRN1 (5'-3' exoribonuclease 1): enables, IBA; IEA
- XRN2 (5'-3' exoribonuclease 2): enables, IEA; IBA

GO term: 5'-3' RNA exonuclease activity
Catalysis of the sequential cleavage of mononucleotides from a free 5' terminus of an RNA molecule.
Identifier: GO:0004534
Synonyms: 5'-3' exoribonuclease activity
Parent terms: is a 5'-3' exonuclease activity; is a RNA exonuclease activity, producing 5'-phosphomonoesters
